DISP2 (Homo sapiens): relations recorded in MSigDB transcription factor motif sets

DISP2 has its expression controlled by NRF1; STAT5B; YY1; ZEB1.